# Synovial joint, Limb

Organism: Gallus gallus
Source: singleCellBase
Tissue: Limb

Markers, PMID 31117954 (1):
GDF5

Markers, PMID 31117954 (1):
GDF5

Papers: A single-cell transcriptomic atlas of the developing chicken limb
